Organism: Sus scrofa
Source: Gene Ontology annotations
Aspect: biological process
Evidence codes: IBA biological aspect of ancestor; IEA electronic annotation

Genes annotated directly (3):
- CDH13 (cadherin 13): involved in, IEA
- FER (FER tyrosine kinase): involved in, IEA
- IFI6 (interferon alpha inducible protein 6): involved in, IEA

Genes annotated directly: involved in, IBA; IEA (5):
PTPN12, RHBDF1, MVB12B, MVB12A, RHBDF2

Further genes annotated to more specific terms (34):
SPRY1, AFAP1L2, AGT, ADRA2A, SPRY3, RALB, ZFYVE28, EGFR, ITGA1, SHKBP1, ADAM17, NUP62, ARHGEF2, SPRY2, CBL, TGFB1, DGKD, RALA, HIP1R, MMP9, PLAUR, CCDC88A, CNOT9, PTPRJ, HIP1,
MVP, RNF115, PDE6H, CBLC, NEU3, GPER1, ERRFI1, PDE6G, SACK1B

GO term: regulation of epidermal growth factor receptor signaling pathway
Any process that modulates the frequency, rate or extent of epidermal growth factor receptor signaling pathway activity.
Identifier: GO:0042058
Synonyms: regulation of EGF receptor signaling pathway; regulation of EGF receptor signalling pathway; regulation of EGFR signaling pathway
Parent terms: is a regulation of ERBB signaling pathway
Regulates: regulates epidermal growth factor receptor signaling pathway
Child terms with annotated genes: negative regulation of epidermal growth factor receptor signaling pathway (13); positive regulation of epidermal growth factor receptor signaling pathway (22)
